Serum albumin (ALB)
Therapeutic Target Database, successful target

Gene: ALB
Synonyms: Serum albumin
Function: Serum albumin, the main protein of plasma, has a good binding capacity for water, Ca(2+), Na(+), K(+), fatty acids, hormones, bilirubin and drugs. Its main function is the regulation of the colloidal osmotic pressure of blood. Major zinc transporter in plasma, typically binds about 80% of all plasma zinc.

Drugs by highest clinical status
Approved: Gadobenate Dimeglumine (binder); Sodium lauryl sulfate (binder); Oxyphenbutazone (modulator); Iodipamide (binder); SPI-1005 (binder); Gadofosveset (modulator); Albumin Human (modulator); Bismuth (binder); EVANS BLUE (modulator)
Phase 2/3: Activated recombinant FVII-albumin fusion protein (modulator)
Phase 2: Vobarilizumab
Phase 1/2: RU-101 (modulator)
